toll-like receptor 9 signaling pathway
Xenopus tropicalis, Gene Ontology annotations

The series of molecular signals initiated by a ligand binding to the endolysosomal toll-like receptor 9.

Identifier: GO:0034162
Synonyms: TLR9 signaling pathway; toll-like receptor 9 signalling pathway
Parent terms: is a endolysosomal toll-like receptor signaling pathway
Aspect: biological process
Evidence codes: IBA biological aspect of ancestor

Genes annotated directly (1):
- unc93b1 (unc-93 homolog B1, TLR signaling regulator): involved in, IBA
